muscle cell of abdominal 3 ventral oblique muscle 5
Drosophila melanogaster, FlyBase phenotype annotations (phenotypic class, or the anatomical structure affected)

Any muscle cell (FBbt:00005074) that is part of some abdominal 3 ventral oblique muscle 5 (FBbt:00058566).

Identifier: FBbt:00000751
Synonyms: A3 VO5 cell
Parent terms: is a muscle cell of ventral oblique muscle 5; part of abdominal 3 ventral oblique muscle 5

Genes whose perturbation gives this phenotype (2):
- shakB (shaking B): shakB<2> PMID:10079511; shakB<11> PMID:10079511
- LanA (Laminin A): LanA<9-32> (embryonic stage) PMID:7781902
